# Brunet-Wagner neurodevelopmental syndrome

Organism: Mus musculus
Source: Alliance of Genome Resources disease annotations
Evidence codes: IEA electronic annotation

An autosomal recessive intellectual developmental disorder characterized by infantile hypotonia and severely impaired development affecting both motor and cognitive skills that has material basis in homozygous or compound heterozygous mutation in the RBL2 gene on chromosome 16q12.

Associated genes (1):
- Rbl2 (RB transcriptional corepressor like 2): implicated via orthology, IEA based on RBL2 (Hsa)

Identifier: DOID:0061126
Synonyms: BRUWAG
Parent terms: is a autosomal recessive intellectual developmental disorder; is a syndrome; is a Muscle Hypotonia
